Organism: Rattus norvegicus
Source: Rat Genome Database disease ontology annotations
Evidence codes: ISO sequence orthology

Genes annotated directly (1):
- Ang (angiogenin): ISO from CTD; ISO from ClinVar; ISO from OMIM

Disease: amyotrophic lateral sclerosis type 9
An amyotrophic lateral sclerosis that has material basis in mutation in the ANG gene on chromosome 14.
Identifier: DOID:0060200
Synonyms: ALS9; amyotrophic lateral sclerosis 9
Parent terms: is a amyotrophic lateral sclerosis
